Organism: Bos taurus
Source: Gene Ontology annotations
Aspect: biological process
Evidence codes: IBA biological aspect of ancestor; IEA electronic annotation

Genes annotated directly (3):
- HDAC1 (histone deacetylase 1): involved in, IEA
- OVOL1 (ovo like transcriptional repressor 1): involved in, IBA
- SPINK5 (serine peptidase inhibitor Kazal type 5): involved in, IEA

Further genes annotated to more specific terms (68):
- A0AAA9THS2
- ABCA12 (ATP binding cassette subfamily A member 12)
- ACER1 (alkaline ceramidase 1)
- ANXA1 (annexin A1)
- ASAH1 (N-acylsphingosine amidohydrolase 1)
- CASP3 (caspase 3)
- CERS3 (ceramide synthase 3)
- CLIC4 (chloride intracellular channel 4)
- CSTA (cystatin A)
- DSP (desmoplakin)
- ERCC2 (ERCC excision repair 2, TFIIH core complex helicase subunit)
- ERCC3 (ERCC excision repair 3, TFIIH core complex helicase subunit)
- GATA6 (GATA binding protein 6)
- GRHL2 (grainyhead like transcription factor 2)
- GRXCR1 (glutaredoxin and cysteine rich domain containing 1)
- IL17A (interleukin 17A)
- JAG1 (jagged canonical Notch ligand 1)
- KCNMA1 (potassium calcium-activated channel subfamily M alpha 1)
- KCNQ1 (potassium voltage-gated channel subfamily Q member 1)
- KDF1 (keratinocyte differentiation factor 1)
- KRT1 (keratin 1)
- KRT10 (keratin 10)
- KRT14 (keratin 14)
- KRT2 (keratin 2)
- KRT3 (keratin 3)
- KRT5 (keratin 5)
- KRT7 (keratin 7)
- KRT71 (keratin 71)
- KRT72 (keratin 72)
- KRT73 (keratin 73)
- KRT74 (keratin 74)
- KRT75 (keratin 75)
- KRT77 (keratin 77)
- KRT78 (keratin 78)
- KRT79 (keratin 79)
- KRT80 (keratin 80)
- KRT81 (keratin 81)
- KRT83 (keratin 83)
- KRT84 (keratin 84)
- KRT86 (keratin 86)
- LOC100336907 (keratin, type II cytoskeletal 2 oral)
- LOC507184 (keratin, type II microfibrillar, component 7C-like)
- LOC618359 (keratin-associated protein 6-1)
- LOC787600 (keratin, type II cuticular Hb1)
- MED1 (mediator complex subunit 1)
- MYO3B (myosin IIIB)
- MYO6 (myosin VI)
- NFKBIZ (NFKB inhibitor zeta)
- PAFAH1B1 (platelet activating factor acetylhydrolase 1b regulatory subunit 1)
- PLS1 (plastin 1)
- PNPLA1 (patatin like phospholipase domain containing 1)
- POU2F3 (POU class 2 homeobox 3)
- PPP3CA (protein phosphatase 3 catalytic subunit alpha)
- RHBDF2 (rhomboid 5 homolog 2)
- SCEL (sciellin)
- SLC39A2 (solute carrier family 39 member 2)
- SLC44A4 (solute carrier family 44 member 4)
- SLC4A7 (solute carrier family 4 member 7)
- SOD1 (superoxide dismutase 1)
- ST14 (ST14 transmembrane serine protease matriptase)
- TGM1 (transglutaminase 1)
- TGM3 (transglutaminase 3)
- TMEM132E (transmembrane protein 132E)
- TPRN (taperin)
- USH2A (usherin)
- WHRN (whirlin)
- WNT16 (Wnt family member 16)
- WNT5A (Wnt family member 5A)

GO term: epidermal cell differentiation
The process in which a relatively unspecialized cell acquires specialized features of an epidermal cell, any of the cells making up the epidermis.
Identifier: GO:0009913
Parent terms: is a epithelial cell differentiation; part of epidermis development
Child terms with annotated genes: sebaceous gland cell differentiation (1); keratinocyte differentiation (49); hair cell differentiation (18)
